ETS1 CH12.LX mm9
Mus musculus, Enrichr library ENCODE TF ChIP-seq 2015

Set type: target genes near binding peaks of a transcription factor in ChIP experiments
Resource: http://genome.ucsc.edu/ENCODE/downloads.html

Genes (1998):
Sptan1, Hcfc1, Golga3, Chrac1, Lrp10, Paf1, Tubb2a, BC005561, Gin1, 4930594C11Rik, Gm21057, Tent5c, Bcl2a1a, Thoc1, Nubp1, Zbtb38, Nthl1, Akr7a5, Pacrg, Pdxk, Erich1, Ogfod2, Inafm1, Bak1, Sowahc,
Hcls1, Pter, Slx1b, Speer4cos, Ccm2, Morrbid, Bpi, Pola1, Bcl7a, Mir1956, Natd1, Ube2z, Adck5, Ube2h, Ctso, Cd300lf, Mta2, Tnrc6c, Adamts10, Tmem126b, Zng1, Capza1, Uqcrb, Serpina3g, Bst2,
Mir1947, Golga5, Dhrs1, Lrrc58, Ndufb8, Tigit, Cacfd1, Mfap3, Aff3, Acbd3, Jmjd4, H2-Q7, Gm15850, P2rx1, Camk1d, Ttc21a, Nfkb2, 5430402O13Rik, Mbtps2, Abca6, Vps51, Loxl1, Pcyt1a, Cd5, Ss18l2,
Sub1, Pisd, 1700096K18Rik, Synrg, Cnot2, Kdm2a, Erlin1, Bzw2, Cacul1, Grcc10, Cfap20, Vps37b, Atp6v1h, Lin9, Lipg, Morc3, Nudt18, Srsf1, Cnp, Orc4, Tspan13, Arpc2, Zfp598, Mplkip, Rps19bp1,
F2r, Ank2, H2ac6, Tbc1d13, Adhfe1, Xaf1, Zfp300, Gmfb, Mgme1, Dok1, Pdxk-ps, Gpatch4, Tmco4, C1qb, Tex10, 4930444M15Rik, Ifit1bl2, H2-K1, Mbd1, Rps6kb2, Aldh9a1, Calm1, Nr1h2, Dhx16, Zfp605,
Clic1, Clns1a, Bhlha15, Wdr62, Dpp9, Utp14a, Emp1, Tatdn1, Dcp1a, Fam220a, Rac1, Phf11b, Ypel3, Pnrc1, 4833418N02Rik, Clip1, Mrpl14, Nme3, Furin, Zfp512, Myc, Cpap, Slc22a15, Ankrd11, Igbp1,
Gpkow, Zpbp, Zfp51, Armc10, Rrn3, Sidt2, Ndor1, Nhp2, Zfp64, Gypc, Clca1, Skp2, Ppan, I730030J21Rik, Sod1, Mbd5, Stk35, Vps9d1, Tfrc, Vps45, Renbp, Esm1, Slc16a10, Sec24a, Ociad1,
Gaa, E130018N17Rik, Bcl2, Spag4, Rsph3b, Bcl7b, Fam124b, Rsbn1, Gm14379, Fam110a, Bscl2, Luc7l, H2-T10, Lamtor4, Fads6, Zmynd12, Slc35e2, 1300002E11Rik, Pbrm1, C7, Cdk3, Fgd2, Stard5, Taf8, Ccnh,
Acer2, Pkib, Vps33a, Hmces, Cmc1, Timm10, 4831440E17Rik, Acat1, Sphk1, Anks1, Zfp276, Bloc1s2, Lrrc32, Ptgs2, Pcdhb10, Fam114a2, Urod, Fank1, Slamf9, Pigc, Coq7, Arhgap45, Itpripl1, Rxrb, Meiob,
Lag3, Rnf135, D030047H15Rik, Epsti1, Glrx, Dhrs9, Tbc1d15, Zfp946, Ptpn6, 1700027J07Rik, Tfb1m, Thrap3, Tpm4, Riox1, Gimap7, Ezr, Ankrd55, Dusp1, Ywhah, Gatad2a, Havcr2, 1810034E14Rik, Rpph1, Trpm7, Lnx2,
Tubb3, Myl12b, Rps28, Armc8, Trim37, Eps15, Smpdl3b, Golga1, Ppat, Ackr3, Telo2, H2-Q8, Skic2, Ccnt1, Slc38a12, Ap5s1, Uvssa, Hinfp, Inpp1, Il2ra, Entpd1, Cdc73, Ing3, Nr4a1, Vps29,
Ccnd3, Clk4, Mmp10, Bcl2a1d, Ccr1, Klc1, Fahd2a, Psma7, Tle6, 4833417C18Rik, Hsp90ab1, Ubiad1, Dus3l, Gzf1, Nrm, Nolc1, Mir713, Ndufa7, Zfp644, C030037D09Rik, Fdx2, Parp1, Tmem144, Tgif2, Nvl,
Rab10os, Gm16386, Hexb, Atp7b, Xrn1, 5031434O11Rik, Inpp4a, Tmem120b, Atp6v1e1, Dusp10, Dlat, Cmas, Ggact, Ccz1, Gsdmd, Irak2, Ebi3, Slain2, Arl5b, Mir704, Nagk, Prelid1, Atpaf2, Epn1, Ormdl1,
Cd320, Nelfe, Xpnpep1, Abi2, Cinp, Mrpl38, Mettl25, Nop9, Amdhd2, Mars1, Bub1b, Rasa1, 4930428O21Rik, Apbb1ip, Lyl1, Snx5, Churc1, Srsf11, Mtrex, Etnk2, Blm, 4930478L05Rik, Mapk6, Septin6, Map1lc3a,
Rasal1, Tubg2, AA543186, Gdpgp1, Sla2, Nup160, Zswim7, Klk4, Uxt, Abhd11, Alkbh3os1, Plcl2, Rtf2, Tnfrsf8, Dars2, Blvra, Decr2, Prorsd1, Cmtm8, Zfp984, Tgfbrap1, Pex2, 2810002D19Rik, 2610020C07Rik, Arid2,
Thsd1, Bcl2l13, Cdc14a, Lmbr1l, Il17a, Arl5c, Polr2i, Fmr1os, Stx8, Slc31a1, Rsrc2, Ro60, G3bp2, Tpi1, Nek1, Acadsb, Nfx1, Pou2af1, Mvb12b, Msmo1, Ddx20, Dlst, Tusc2, Extl2, Slc2a6,
Iqgap3, Snrnp35, Med29, Ttc32, Gzma, Slc36a1os, Ino80c, Nop53, Ahsa2, Ift172, Ccdc9, Gipc3, Tpp1, Nrap, Rpl27, Ptpa, Prss34, Klhl14, Itm2b, Tmem106b, Snn, Tbcb, Btf3l4, Rab31, BC002163,
Pigb, Senp5, Nup54, Ssx2ip, Slfn8, Ergic2, Washc4, Ly96, Gramd1a, Ms4a7, Ifih1, Zyx, Ss18, Etv1, Gm4285, Cib1, Zdhhc17, Anxa5, Ankrd33b, Trim11, Slc25a12, Kcnab3, Cebpz, Chkb, Akap10,
Fos, Eid1, Steep1, Sf1, 1500015A07Rik, Mturn, Cript, Zfp119a, Lrp11, H2-Q10, Syap1, Spi1, Vpreb3, Niban2, Gm6644, Wwtr1, Sos1, Gm9776, Zfp622, Rftn1, Ncf4, Dgkz, Ctla4, Neurog1, C2cd5,
1700066B17Rik, Ythdf2, Parp14, Mgrn1, Abl2, Mtx1, Rabggta, Emc3, Zfp41, Nt5c, Tfb2m, Srpk3, Rinl, Creb5, Neurog3, H2-Eb2, Ppp1cb, Chmp5, Hpgds, Plekha4, Rgcc, Cnst, Gm17801, Morc2a, C1galt1c1,
Dll1, Ssrp1, Ddx51, Rpl23, Dclre1c, Iqcb1, 9330151L19Rik, Vwa5a, H2bc4, Mettl25b, Pbxip1, Arpc1a, Grap, Ggt7, Trp63, Siva1, Nfatc1, Rasgrp4, Ldb1, Ap5z1, Gtf2a1, Dhx32, Csde1, Nlrp1b, 2900005J15Rik,
Traf2, Ola1, Kpna3, Cstb, Dhx40, Gngt2, Sf3b1, Rbmx, Ncdn, Ythdf3, Aifm2, Cstf3, Xrcc3, Tmem176b, Naf1, Mad2l1bp, Chek1, Rrp36, Dusp11, Galk1, Lrrc40, Rab11b, Gigyf2, Ifngr1, Tmem50a,
Cd79b, Nkiras1, Eri2, Znhit6, Rassf2, Atosb, Dus2, Thrb, Mapk3, Fastk, Erap1, Actr2, Caprin2, Agbl2, Timm50, Abcd1, Tcof1, Mnd1, Nlrx1, Naca, Rbm18, Gpatch2l, Usp51, Magt1, Rnf2,
Glipr2, Mrps10, Gm15706, Trim12c, Ccdc22, Gm2011, Cbx6, Etv3, Slc25a11, Ccnk, Mrpl2, Mob2, Qsox2, Paip2b, Ercc6, Tmem60, Plcl1, Taf3, Sash3, Hspa14, Zfp148, Irf2, Mrps34, Gm16023, Npat,
D430020J02Rik, Mcfd2, Rabif, Plin2, LOC100503496, Ptprs, Dlec1, Osbpl1a, Gtpbp6, Tank, Rbm47, Lilrb4b, Tef, Hnrnph1, Dnajc1, Sdr39u1, Ccl3, Gnptg, Nap1l2, Atp6v1c1, Rad51c, Mymx, Helz, Cmss1, Rps27l,
2810013P06Rik, Sir2l1, Pgm2, Larp7, Arfgap1, Pmepa1, AI413582, Commd7, 2810403D21Rik, Spg11, Cd22, H2-Q5, Rab33b, Utp14b, B3galt4, Ndrg1, Prdx6, Gm14634, Polr3c, Tapbpl, Atic, Usp20, Chit1, Mrpl4, Slc35a1,
Tlr9, Gt(ROSA)26Sor, Rps6kc1, Runx3, Stk35os1, Uqcc6, Atl2, Lekr1, 5730405O15Rik, Igsf9, Nabp1, Ifrd1, Maip1, Atp6v0c-ps2, Tyw5, Rhof, Gm6634, Igf1, Med17, Sack1g, Foxred1, Mir153, Ido1, Dennd1c, Tmem140,
Afg2b, Arfip1, Eif4e2, Gabpa, Tnip1, Zfp593, Mettl22, Dctpp1, Irgc, Copa, 4930515G16Rik, Cd53, Il17ra, Gpr19, Pole4, Lhfpl7, Ntan1, Panx1, Itgb2, Acy1, Tecpr2, H2-T22, Ifit1, Eif2ak2, Ncbp2,
Slc9a8, Zfand2a, Nudt6, Notch2, Zbtb33, Gprc5a, Srrm2, Tspan2os, Hnrnpll, Dnajc8, Gm1647, Zfp709, Atf6, Ppig, Aprt, Mastl, Abra, Stub1, Cstf2, A330035P11Rik, Hfe, 3110009E18Rik, Atxn7l1, Gne, Gm20735,
Macroh2a1, Cd68, Rnf115, Mettl23, Prkab1, Ccl4, Lsm2, Higd2a, Nqo2, Pik3cg, Cyth1, Psip1, Pamr1, Lat, Casp8, Sema4c, Syne2, Atad2b, Cdkn1a, Hus1b, R3hcc1l, Mrpl47, Siglecg, Tmem86a, Slc66a1,
Phgdh, Adarb1, Dennd4a, Mob3c, BC051142, Usp19, Ist1, Tut1, Tmem63b, Pisd-ps3, Lemd3, Rnf103, Ypel4, Cux1, Eef1a1, Slc15a4, Ccdc59, Glod4, Zfp740, Taf1, Surf1, Akr1b1, Pkp2, Dguok, A630066F11Rik,
Cast, N4bp3, Epb41, Ncf1, Ap2b1, Tsacc, Surf2, 4930426L09Rik, Stat2, Dtx3l, 1810062G17Rik, Srpra, Elmo1, S1pr2, Gbp7, Sh2d2a, Elp2, Tnfsf13b, Tbc1d24, Ifnar1, Faap20, Fahd1, Mageb3, Rmdn3, Ndufa1,
Dnajc13, Fermt1, 1700084E18Rik, Jmy, Anapc5, Cdt1, Gbp10, 6720483E21Rik, Ccne2, Pim2, Gapt, 4930429B21Rik, Gdi2, Cry2, Mysm1, Fgfrl1, Snx17, Ttc17, Avl9, Slfn9, Gbp6, Tspyl3, Ndufa10, Spr, Aff4,
Dbt, Brwd3, C920009B18Rik, Tax1bp3, Mrpl12, Ttc19, Abhd16a, Dnaja4, Sh2d1b1, Nfkb1, Ets1, Csf1, Ccr7, AI462493, Rpl23a, 1700123M08Rik, Asph, Rpusd4, Zswim8, Arap1, Ylpm1, Cbx8, Gm17769, Gm5122, Rsl24d1,
Tmem198, Sf3b4, Cyld, Pom121, Phtf1, Ctsz, Rbak, Mvp, Rnase6, Dolk, Zfp1008, Ninl, Atg5, Ncaph, Pafah1b3, Irgm1, Cxcr3, Pot1a, Nras, Nsmce4a, Arfgef2, Ube2m, Ubc, Pias1, Smim14,
Chpf, Gar1, C030006K11Rik, Tmem17, Dusp28, Cdca4, Il9r, Dr1, Btg1, Cd52, Pgghg, Eml6, Phf21a, Zfp846, Shmt1, Cyren, Icam4, 4930563E22Rik, Surf6, Senp3, Dcaf5, Slc9b2, Mon1a, Ttll7, Mpc1,
Ddx5, Slc25a20, Trim25, Ctsc, Inppl1, Ifi27, Ndufaf7, Carinh, Cdk2, Ccn4, Diablo, Pten, Tcn2, Mmut, Nde1, Calm2, Ring1, Chmp1b2, 2010204K13Rik, Dnah1, Vps37a, Cmpk2, Tfeb, Zfp719, Dhx35,
Anp32a, Glb1, Prkd2, Psmb8, Casp9, Abca8b, Nat10, 1700012D01Rik, Zfp811, AU040320, Zfp607a, Zfp160, Ptpn2, Cacnb4, Shpk, Chchd5, Psap, Ghitm, Ormdl3, Armcx5, Katnbl1, Wdr5, Ncapg2, Myadml2, Dmxl2,
Fbxo36, Pdzd2, Hmgn3, Ralgapa1, Mdp1, Zfp229, Tm9sf2, Tomm34, Jpx, Aaas, Ube2f, Homer3, Prxl2a, H2az2, Dok3, D030028A08Rik, Arpc3, Fkbp15, Eif2d, 9430091E24Rik, Mcm6, Ddit4l, Ilf3, Acvr2a, Ifrd2,
Med15, Coro7, Dpagt1, Syvn1, F3, Ppip5k2, Atp6v0c, Steap4, Npcd, Polr3d, H2-Q4, Serinc5, Hexa, Bcl11a, Ercc1, Fuca2, 2900076A07Rik, 1700007L15Rik, Yju2, Mynn, Dvl2, Eprs1, Msrb1, Vps52, Mphosph8,
Cd96, Tmub1, Bnip1, 2810021J22Rik, Elovl5, Plk2, D930048N14Rik, Zfp324, Ube3b, Fam50a, Gm10433, Il6ra, Rb1cc1, Gm17745, Cntrob, Lgals3bp, Tpr, A430093F15Rik, Xdh, 4933432I03Rik, Prkn, Zfp65, BC029214, 4930578M01Rik, Leng9,
Endou, Rasgrp2, Bag6, Setx, Isy1, Rab4b, Kctd11, App, Slc35d1, Bmi1, Gm10390, Mir29b-2, Cwc25, Ramacl, Mcrip1, Fblim1, Snx32, Vti1b, Cercam, Slc35a3, BC003965, Fbl, Reep2, Gm6034, Ankrd12,
Stk38l, Aldh3a2, Madcam1, 1700067G17Rik, Kif21b, Hhex, Safb2, 2310033P09Rik, Rsl1d1, 4930567H12Rik, Fnta, Tcf4, Rab8a, Msl3l2, Mbnl1, Rnf166, Hspa12b, Cdc42, Slc43a3, Atad1, Lbr, Nxpe3, Castor2, Iba57, Phf11a,
Prox2, Sirpa, Rexo5, Ldlrad4, Sh3bgrl3, Pisd-ps1, Cenpl, Gatd1, Rnpep, Rpl22l1, Slc7a1, Dcaf17, Ogfr, Dhodh, Asb13, Plxna3, Smad3, Rbck1, Syf2, Gon4l, Rad9b, Ap4e1, Emc10, Arid5a, Lax1,
Psme1, BC049762, Dio1, Hnrnpul2, Shld2, Scamp3, Ss18l1, A430005L14Rik, Tax1bp1, Micos13, Cox18, Smarca4, Rasal3, Rab10, AI467606, Il2rb, Exoc3l, Senp1, Rfesd, Tpm3, Msrb2, Lpin1, Tlnrd1, Ttc9c, Gpr174,
Macf1, Emd, Zhx1, Yars1, Pik3r1, Parp10, Sod2, Ctdsp2, Anxa6, Flt3l, Serpina3i, Eef1akmt2, Fancd2, 1110002L01Rik, Gm5069, 1810014B01Rik, Cybb, Bbc3, Jmjd6, Tnrc6a, Dxo, Cse1l, Ccno, Klhl21, Gga1,
Pbld2, Pcx, Tor1aip1, Zfp563, Phlda3, Swap70, Arln, Arhgap19, Snx11, Pex3, Cul5, 9030404E10Rik, Kmt5a, Hilpda, H2-Ob, Traip, A4galt, Rgs2, S1pr1, Noc4l, Garin5a, Mir759, Itga3, Gm20756, Nhlrc3,
Ptges3, Slc39a7, Dnajb2, Rgs9, Fdxr, Zc3h10, Septin10, Siah2, Phf11, Il1r2, Mrps33, Tnfaip6, Phf11d, Mtmr6, Zfp456, Gpd1l, Foxs1, Akr1c13, Aak1, Tnfsf14, 1810024B03Rik, Helz2, Bysl, Synj2, 4930502E09Rik,
Daglb, Tnip2, Dscc1, Jak1, Cramp1, Rhog, Cxcr5, Acad12, Lmf1, Pisd-ps2, Dap3, Hsd17b8, Tram1, Clic4, Gripap1, Ggps1, 3300005D01Rik, Gcsh, Lsm14b, Top1, D330041H03Rik, Rabepk, D17H6S53E, Lmbrd2, C530005A16Rik,
Amer1, Ggta1, Acsl3, Arb2a, Bcor, Lta, Arhgap22, Gorasp1, Prpf3, Prr12, Hmgxb3, Zfp472, Hyi, Msh5, Pigp, Spin4, Sgcd, Snrnp200, Dnase1l3, Hsd17b2, Gm5464, Crat, Flvcr1, Cstad, Exosc7,
Xrcc6, Rpe, Olfml3, Lpp, Cdc42ep5, Tubb2b, Abcc4, Arhgap18, AW549877, Serpina3f, Tln1, Htt, Zfp947, Arhgef2, Ccr6, Otulinl, Atp9b, Mir9-2, Hsd11b1, Arhgap26, Ncbp2as2, Mavs, Tnfsf9, Oxnad1, Uggt1,
Cep68, Rnasel, Armc7, Sft2d2, Antxr2, Mccc1, Naa15, Gtf3c1, Fam43a, A630001G21Rik, St3gal1, Sema7a, Mea1, Nsun4, Ubap2, Pnpla8, Ifi209, Cntrl, Ints6l, Zfp696, Cd81, Tmed3, Adat2, Acox1, Cd79a,
Klhdc3, Mcrs1, Tnfrsf1b, Gstm4, Cd80, Rab24, Thap7, 4930520O04Rik, Mov10, Cog1, Irf2bpl, Tbc1d7, Pigo, Hes6, Plk4, Ddx60, Gm8369, Stxbp5l, Zfp658, Zkscan14, Ptpn23, Lmcd1, Clec2i, Tceal9, Apbb3,
Alkbh5, Cth, Sprr1a, Abtb3, Dck, Mphosph10, 2810454H06Rik, Lpar2, Ccr10, Ifit3b, 1600012H06Rik, Glul, Rac2, Mlycd, Ticrr, Zfp788, U2af1, Mfsd2a, Rnh1, Hat1, Syne3, Ndufs5, Cnksr3, Plekhm3, Fmr1,
Pdlim2, Mfsd8, Sros1, Dmtf1, Fam107b, Bcl6, Atp5f1a, Atat1, Rapgef6, Hemk1, Pdk3, Ccr4, Kif3b, Psmb9, Hmgn5, St7l, Gm38431, Cldn9, Atf6b, Slc10a3, Eif4ebp2, Atp6ap2, Rcsd1, Emp3, Pla2g6,
A430090L17Rik, Polr3g, Sh3glb1, Bcl2l11, Clpp, Lrrc57, Ube2d-ps, Vgll4, Atad2, Man1b1, Trerf1, Bbs7, Hcfc2, Armcx3, Rsu1, Eif3d, Gm4532, BC028528, Aurkb, BC035044, Phf1, Fundc2, Wdr90, Nfkbid, Prc1,
Fgl2, Ap5m1, Dusp16, Tmem33, Tmem176a, Mmgt1, Gm7008, Pmvk, Med6, Dynlt1b, Clic5, Vps18, Ep400, Gm15987, Iqgap1, Islr2, Pak3, Prmt2ip, Tmem9b, Smchd1, Gtf2h1, Gm11346, Miip, Gbp4, Zfp110,
Tlr11, Zdhhc3, Chek2, Gls, Arid1b, Txndc16, Zfp263, Gadd45a, Scarb2, Noazfp, Pgbd1, Secisbp2l, Strap, Cdk20, Zbtb9, Abcf1, Myh9, Zc3h4, Tsr2, Rsad2, Slc39a6, Klhl24, Tmppe, Was, Pld4,
Bloc1s4, Hectd3, Tomm20, Slamf8, Slc14a1, Polg2, Rpf1, Dph3, Trib2, Zfp54, Secisbp2, Sphk2, Gm19705, Clk2, Scimp, Cdk5rap1, A530088E08Rik, Ppard, Clcn7, Orc1, Slc25a29, Gapdh, Snrpc, Uba7, Loxl4,
Pms1, Daxx, Phc3, Ube4a, Selplg, Zfp827, Txnl1, Rnu12, Cenpq, Susd6, Gm15708, Trim35, Spata6, Leng8, Sfxn3, Rint1, Dram2, Sec16b, Fus, Pot1b, Sema3b, Hint3, Ccnj, Hspe1, Pyurf,
Tmub2, Cbr3, Cdnf, Ifi30, Bet1, Mtmr1, Ctu2, Arl15, Pdgfa, Tfg, Rab30, A630019I02Rik, Mesd, Psd4, Mir707, Tomm22, Ndufb9, Zmiz1, Arrdc2, Ddx28, Ugt1a7c, Ap5b1, Rad9a, Exosc8, Pstpip2,
Bax, Mafk, Vmn1r230, Gclc, Etv4, Myl12a, Rnf34, Lamtor1, Lmna, Aldh2, Nptn, Ywhag, Snapc4, Tceanc, Rnf113a1, Fermt3, 4732416N19Rik, Kras, Apeh, Cops7a, 4930593A02Rik, Armh3, Gpi1, Pelp1, Stoml1,
Gtf2ird2, Kxd1, Haus2, Rpl41, C030016D13Rik, Smim3, Mapkapk3, Itpkc, Dnaaf4, Zfp85os, Cept1, Ap1g1, Mrm3, Babam2, Wdr27, Edf1, Arhgap1, Raver1, Eif2b4, Tmem71, Zfp62, Hprt1, F730043M19Rik, Dusp22, Cibar2,
Pomp, Samd4, Snhg20, Bbln, Arhgap30, Arpc5, Csgalnact1, Med20, Ccrl2, A130010J15Rik, Jtb, Ifi35, Ulk2, Tra2a, Fxr1, 2610005L07Rik, Idua, Rasgef1b, Ppcs, Csrp1, Zfp36, Ppp1r15a, Txn2, Zfp963, Hspd1,
Ubap2l, Or6k8, Ercc6l, Phb2, Tnk2os, Cdk7, Coa4, Micu1, Abhd6, Arl8b, Kdm5b, Eif2ak1, Uqcc1, Map4k1, Nedd9, Kbtbd7, Prkag1, Tfe3, Igf2r, D5Ertd579e, Hectd2os, Maff, Ascc3, Fis1, Lyrm1,
Psme2, Nol8, Ing4, Prox1, Mrps18a, Rara, Acod1, Trnt1, Casp8ap2, Mpzl3, Mrps27, Orc5, Neu1, Rmnd5b, Il4ra, Phf7, Fmn2, BC029722, Yif1b, Manba, Slc66a2, Etf1, Erf, Cd70, Mir1953, Paqr8,
Klhl6, Sil1, Tmem14a, Cep72, Cd300ld3, Rps16, Echdc3, Rnf41, Pim3, Kcnk5, Pacc1, Bsnd, Gem, Dennd5a, Serhl, Zfp865, Nop16, Rpl39, Nup188, Dvl3, Btn2a2, Tcf19, Hnrnpr, Cox7a1, 2210414B05Rik,
5830428M24Rik, Sac3d1, Mcm9, Aars2, Ifi211, Samsn1, Cmtm7, H2-Oa, Socs3, Nfkbib, Pigm, Hdac5, Gemin5, Il12rb2, Otogl, Trappc6b, Coprs, Nrtn, Plgrkt, Snupn, Trim56, Vps33b, Pigbos1, Akna, Inka1,
Tinf2, Pwwp4c, Mcm2, Ccdc91, Kat6a, Zfp759, Gprasp1, Nemp2, Mir1934, Snrpa, Ilk, Itgb3, Chchd1, Gm15787, Selenok, Uqcc2, Prr3, Rbl1, Atxn1l, Cyp4f17, Ap3b1, Rnf6, Dot1l, Gnl3, Trim27,
Pdf, Rpl36, Gpn3, AI987944, H2-K2, Dhrs7, Mospd1, Pold3, Rab20, Cipc, Itpkb, Wdr43, Lrig2, Mettl14, Clcn6, Naa60, Il25, Or4c35, Rbm48, Zfp617, Cd151, Rgs1, Tbpl1, Rbm3, Alg8,
Abca1, Altre, Ptpn7, Whr1, Phykpl, Cul7, Gpsm3, Abcb6, Echdc2, Irgq, Mrm1, Cd83, Zcchc2, Ubr2, Axin1, Tasl2, Gm5431, Rras2, Slc75a1, Arnt, Rpl18, Ankub1, Zfp120, Clec4a1, Hps1,
Usp45, Drc11, Mir1894, Haus8, Exoc5, Pcgf2, Insr, Edem1, Mir320, Prkab2, Fzd5, Il10rb, Rrp1, Polr1has, Usp16, Stk38, Mir191, Sephs2, 1810030O07Rik, Lamp1, 1700113A16Rik, H2-Q6, Prpf38a, Ubxn11, Slc35g1,
Sgo1, C2cd2l, Pex11b, Ppp4r3a, 4933405D12Rik, Tmem87b, Ikzf5, Dmp1, Ubxn4, Adam10, Tap1, Ttc7, Eogt, Cchcr1, Pitpnc1, Acyp1, Sp100, Ep300, Rsl1, Nherf1, Tsc2, Rabep2, Csn3, Klc2, Rab5a,
Slbp, Ndufs6, Zc3h18, Gemin6, Galc, C920021L13Rik, Slf2, Kcnk10, Tbc1d23, Dynlrb1, Uap1l1, G2e3, Zmym6, Slc15a3, Paics, Mtbp, Ccdc38, Cd44, Dnai4, Rnf138, Trim8, BC090627, 4732491K20Rik, Csta2, Flt3,
Tbl3, Fbxo44, Gab3, Dcaf4, Tmem203, Il17c, Il18rap, Tex9, Zfp81, Katnip, Crip2, Cks1b, Ehd3, Kctd5, Mir212, Caap1, Meaf6, Cox14, Spdye4b, Smpd1, Mier1, Slc35a2, Susd1, St6gal1, Fli1,
BC031181, Bacc1, Trim2, 4632427E13Rik, 4931440P22Rik, Elovl6, Snx8, Slc35a4, Cyp4f13, Laptm4b, Slc28a2, Tbccd1, Utp23, Rpp38, Anapc1, Eif4a1, Fcer2a, Tm9sf3, Noct, Ankrd40, Sit1, Phf8, Nr1d2, Il12rb1, Chsy1,
Samd9l, Ralb, Cdk4, Ccndbp1, Cep57, Map3k11, Bcl2a1b, Mx1, Tcf25, Mdc1, Isg20l2, Eif5a, Tubgcp6, Psmb4, Casp7, Bmp8a, Pou2af2, Bnip3, Trim30a, Tsfm, Strip1, Zfp692, Relb, Kidins220, Pdcl3,
Zdhhc9, Ubxn6, Mirt1, Psmb3, Anxa11, Wdfy4, Pip4k2a, Mir142, Chd9, Bmf, 4930512B01Rik, Epg5, Hccs, Heyl, Rab9, Cdkl1, Bltp3b, Milr1, Fbxl17, Aco1, Creb3, Sec24b, Psma5, Pank3, Hif1a,
H2-Q9, Pikfyve, Adk, Gpm6a, Hmga1, B930018H19Rik, Ccdc167, G730013B05Rik, Supt16, Gm20753, Pex6, Rem2, Zmat1, Zfp422, Ociad2, Fbxl20, 6820431F20Rik, Hdlbp, Cers2, Zeb2, Clta, Zfp553, Prss41, Ninj2, Per2,
Lmbrd1, Ppargc1b, Ptpn3, Dimt1, Ndc80, Fra10ac1, Emg1, 6230400D17Rik, Gss, Zfp367, Parp4, Kctd10, Tmem183a, Gpsm1, Gid4, Gch1, Rasgrp3, Sh3tc1, Hcfc1r1, Rhebl1, Trim34a, Mir1932
